Organism: Danio rerio
Source: Alliance of Genome Resources curated wild-type expression (part 2 of 2)
Aspect: zebrafish anatomy

Genes expressed here, continued:
- msx1a: (Segmentation:1-4 somites, RNA in situ); (Segmentation:20-25 somites, RNA in situ); 5 more
- msx3: (Segmentation:14-19 somites, RNA in situ) PMID:7588061; (Segmentation:14-19 somites, RNA in situ)
- mthfd1b: (Segmentation:26+ somites, RNA in situ); (Segmentation:10-13 somites, RNA in situ); 4 more
- mtmr8: (Segmentation:5-9 somites, RNA in situ); (Segmentation:1-4 somites, RNA in situ); 1 more
- myb: (Segmentation:20-25 somites, RNA in situ); (Segmentation:26+ somites, RNA in situ); 1 more
- mybbp1a: (Pharyngula:Prim-5, RNA in situ); (Segmentation:26+ somites, RNA in situ); 1 more
- myca (MYC proto-oncogene, bHLH transcription factor a): (Segmentation:14-19 somites, RNA in situ); (Segmentation:14-19 somites, RNA in situ) PMID:17471504; 5 more
- myhz1.1: (Segmentation:14-19 somites, RNA in situ) PMID:18078791
- naa10: (Segmentation:26+ somites, RNA in situ); (Segmentation:20-25 somites, RNA in situ); 1 more
- nap1l1 (nucleosome assembly protein 1-like 1): (Pharyngula:Prim-5, RNA in situ); (Segmentation:26+ somites, RNA in situ); 1 more
- nbeaa (neurobeachin a): (Segmentation:26+ somites, RNA in situ); (Pharyngula:Prim-5, RNA in situ); 1 more
- ncam1a: (Pharyngula:Prim-5, RNA in situ); (Segmentation:20-25 somites, RNA in situ); 1 more
- ndel1a: (Segmentation:10-13 somites, RNA in situ) PMID:17482883
- ndrg1b: (Segmentation:20-25 somites, RNA in situ); (Pharyngula:Prim-5, RNA in situ); 1 more
- ndufa2: (Segmentation:26+ somites, RNA in situ); (Pharyngula:Prim-5, RNA in situ); 1 more
- ndufa8: (Segmentation:26+ somites, RNA in situ); (Segmentation:20-25 somites, RNA in situ); 1 more
- ndufa9a: (Segmentation:20-25 somites, RNA in situ); (Pharyngula:Prim-5, RNA in situ); 1 more
- ndufb6: (Segmentation:20-25 somites, RNA in situ); (Segmentation:26+ somites, RNA in situ); 1 more
- ndufv2: (Segmentation:20-25 somites, RNA in situ); (Pharyngula:Prim-5, RNA in situ); 1 more
- nectin1a: (Segmentation:20-25 somites, RNA in situ) PMID:19097185
- nle1: (Pharyngula:Prim-5, RNA in situ); (Segmentation:20-25 somites, RNA in situ); 1 more
- noc3l: (Pharyngula:Prim-5, RNA in situ); (Segmentation:26+ somites, RNA in situ); 1 more
- noc4l: (Segmentation:26+ somites, RNA in situ); (Pharyngula:Prim-5, RNA in situ); 1 more
- nog1: (Segmentation:5-9 somites, RNA in situ) PMID:10491267
- nop14: (Segmentation:26+ somites, RNA in situ); (Pharyngula:Prim-5, RNA in situ); 1 more
- nr1d2b: (Segmentation:20-25 somites, RNA in situ); (Segmentation:26+ somites, RNA in situ); 1 more
- nr2e1: (Segmentation:10-13 somites, RNA in situ) PMID:17127102; (Segmentation:20-25 somites, RNA in situ); 5 more
- nr2e3: (Segmentation:26+ somites, RNA in situ); (Segmentation:20-25 somites, RNA in situ); 1 more
- nr2f1b: (Segmentation:14-19 somites, RNA in situ) PMID:22836912
- nr2f2: (Segmentation:14-19 somites, RNA in situ) PMID:22836912; (Segmentation:10-13 somites, RNA in situ) PMID:22836912
- nr2f5 (nuclear receptor subfamily 2, group F, member 5): (Segmentation:26+ somites, RNA in situ); (Segmentation:20-25 somites, RNA in situ); 4 more
- nrip1a: (Segmentation:20-25 somites, RNA in situ); (Pharyngula:Prim-5, RNA in situ); 1 more
- nrip1b: (Segmentation:26+ somites, RNA in situ); (Segmentation:20-25 somites, RNA in situ); 1 more
- ntmt1: (Segmentation:14-19 somites, RNA in situ); (Segmentation:20-25 somites, RNA in situ); 2 more
- ntn1a: (Segmentation:14-19 somites, RNA in situ) PMID:21555593
- olfm1a: (Segmentation:20-25 somites, RNA in situ) PMID:17681890; (Segmentation:14-19 somites, RNA in situ) PMID:17681890
- olfm1b: (Segmentation:20-25 somites, RNA in situ) PMID:17681890
- olfm2a: (Segmentation:20-25 somites, RNA in situ) PMID:18037275
- otpb: (Segmentation:5-9 somites, RNA in situ) PMID:17074092
- otx1 (orthodenticle homeobox 1): (Segmentation:10-13 somites, RNA in situ) PMID:7893604; (Pharyngula:Prim-5, RNA in situ); 4 more
- otx2a: (Segmentation:5-9 somites, RNA in situ) PMID:8619954
- otx2b (orthodenticle homeobox 2b): (Segmentation:5-9 somites, RNA in situ) PMID:16300752; (Segmentation:20-25 somites, RNA in situ) PMID:16300752
- otx5: (Segmentation:26+ somites, RNA in situ); (Pharyngula:Prim-5, RNA in situ); 1 more
- pah: (Pharyngula:Prim-5, RNA in situ); (Segmentation:26+ somites, RNA in situ); 1 more
- paics: (Segmentation:26+ somites, RNA in situ); (Pharyngula:Prim-5, RNA in situ); 1 more
- pard6gb (par-6 family cell polarity regulator gamma b): (Segmentation:5-9 somites, RNA in situ); (Segmentation:10-13 somites, RNA in situ); 1 more
- pax2a: (Segmentation:5-9 somites, immunohistochemistry) PMID:30333214; (Pharyngula:Prim-5, RNA in situ) PMID:18037275; 21 more
- pax2b: (Segmentation:5-9 somites, RNA in situ) PMID:9671580
- pax6a: (Segmentation:5-9 somites, immunohistochemistry); (Segmentation:14-19 somites, immunohistochemistry); 25 more
- pax6b: (Segmentation:10-13 somites, RNA in situ) PMID:17692837; (Segmentation:10-13 somites, RNA in situ); 5 more
- pax8: (Segmentation:10-13 somites, RNA in situ) PMID:9671580; (Segmentation:20-25 somites, RNA in situ) PMID:9671580; 1 more
- pbdc1 (polysaccharide biosynthesis domain containing 1): (Segmentation:20-25 somites, RNA in situ); (Segmentation:26+ somites, RNA in situ); 1 more
- pccb: (Segmentation:26+ somites, RNA in situ); (Pharyngula:Prim-5, RNA in situ); 1 more
- pcdh10a: (Segmentation:14-19 somites, RNA in situ); (Pharyngula:Prim-5, RNA in situ); 2 more
- pcdh19: (Segmentation:5-9 somites, RNA in situ) PMID:19615992; (Segmentation:14-19 somites, RNA in situ) PMID:19615992
- pcna: (Segmentation:26+ somites, RNA in situ); (Segmentation:20-25 somites, RNA in situ); 1 more
- pdgfaa (platelet-derived growth factor alpha polypeptide a): (Segmentation:1-4 somites, RNA in situ); (Segmentation:10-13 somites, RNA in situ); 1 more
- pdhb: (Segmentation:26+ somites, RNA in situ); (Segmentation:20-25 somites, RNA in situ); 1 more
- pdss1: (Segmentation:26+ somites, RNA in situ); (Pharyngula:Prim-5, RNA in situ); 2 more
- pdzrn3b: (Segmentation:5-9 somites, RNA in situ) PMID:22252497; (Segmentation:14-19 somites, RNA in situ) PMID:22252497; 1 more
- pepd: (Segmentation:26+ somites, RNA in situ); (Pharyngula:Prim-5, RNA in situ); 1 more
- phb1: (Segmentation:26+ somites, RNA in situ); (Segmentation:20-25 somites, RNA in situ); 1 more
- phb2b: (Pharyngula:Prim-5, RNA in situ); (Segmentation:26+ somites, RNA in situ); 1 more
- phc2a (polyhomeotic homolog 2a (Drosophila)): (Segmentation:20-25 somites, RNA in situ); (Segmentation:26+ somites, RNA in situ); 1 more
- pid1 (phosphotyrosine interaction domain containing 1): (Segmentation:1-4 somites, RNA in situ); (Segmentation:5-9 somites, RNA in situ); 1 more
- pik3ip1: (Segmentation:20-25 somites, RNA in situ); (Segmentation:10-13 somites, RNA in situ); 4 more
- plk1: (Segmentation:20-25 somites, RNA in situ); (Pharyngula:Prim-5, RNA in situ); 1 more
- plpp7a (phospholipid phosphatase 7a (inactive)): (Pharyngula:Prim-5, RNA in situ); (Segmentation:20-25 somites, RNA in situ); 1 more
- plxna1a: (Segmentation:14-19 somites, RNA in situ) PMID:33811086; (Segmentation:14-19 somites, RNA in situ) PMID:29107805
- plxna1b: (Segmentation:14-19 somites, RNA in situ) PMID:29107805; (Segmentation:14-19 somites, RNA in situ) PMID:33811086
- plxna2: (Segmentation:10-13 somites, RNA in situ) PMID:24917502; (Segmentation:14-19 somites, RNA in situ) PMID:32406957; 2 more
- plxna4: (Segmentation:14-19 somites, RNA in situ) PMID:29107805
- pmela: (Segmentation:14-19 somites, RNA in situ) PMID:33811086; (Segmentation:20-25 somites, RNA in situ); 3 more
- pmelb: (Segmentation:20-25 somites, RNA in situ); (Segmentation:14-19 somites, RNA in situ) PMID:28556369; 2 more
- pmpca (peptidase, mitochondrial processing subunit alpha): (Segmentation:5-9 somites, RNA in situ); (Segmentation:10-13 somites, RNA in situ); 1 more
- pnp4a: (Pharyngula:Prim-5, RNA in situ); (Segmentation:20-25 somites, RNA in situ); 2 more
- polr3gla: (Segmentation:20-25 somites, RNA in situ); (Segmentation:26+ somites, RNA in situ); 1 more
- pprc1: (Segmentation:5-9 somites, RNA in situ); (Segmentation:10-13 somites, RNA in situ); 1 more
- prdx5: (Segmentation:26+ somites, RNA in situ); (Pharyngula:Prim-5, RNA in situ); 1 more
- prelid3b: (Segmentation:20-25 somites, RNA in situ); (Pharyngula:Prim-5, RNA in situ); 1 more
- prickle2b: (Segmentation:20-25 somites, RNA in situ); (Segmentation:5-9 somites, RNA in situ); 4 more
- prps1a: (Pharyngula:Prim-5, RNA in situ); (Segmentation:20-25 somites, RNA in situ); 1 more
- ptgr2: (Segmentation:20-25 somites, RNA in situ); (Segmentation:26+ somites, RNA in situ); 1 more
- pth2ra: (Segmentation:14-19 somites, RNA in situ) PMID:21880859
- ptprk: (Segmentation:26+ somites, RNA in situ); (Pharyngula:Prim-5, RNA in situ); 1 more
- ptpro (protein tyrosine phosphatase receptor type O): (Segmentation:14-19 somites, RNA in situ) PMID:23361036
- pum3: (Segmentation:20-25 somites, RNA in situ); (Pharyngula:Prim-5, RNA in situ); 1 more
- rab11fip4a: (Pharyngula:Prim-5, RNA in situ) PMID:16457799; (Segmentation:5-9 somites, RNA in situ) PMID:16457799; 7 more
- rarab (retinoic acid receptor, alpha b): (Pharyngula:Prim-5, RNA in situ); (Segmentation:26+ somites, RNA in situ); 1 more
- rasgef1ba: (Pharyngula:Prim-5, RNA in situ); (Segmentation:26+ somites, RNA in situ); 1 more
- rassf8b: (Segmentation:1-4 somites, RNA in situ); (Segmentation:5-9 somites, RNA in situ); 1 more
- rax: (Segmentation:5-9 somites, RNA in situ) PMID:18667622; (Segmentation:5-9 somites, RNA in situ) PMID:10473141; 7 more
- rbp5: (Segmentation:20-25 somites, RNA in situ); (Segmentation:26+ somites, RNA in situ); 1 more
- rbpms2b: (Segmentation:26+ somites, RNA in situ); (Segmentation:20-25 somites, RNA in situ); 1 more
- rcc1: (Segmentation:26+ somites, RNA in situ); (Segmentation:20-25 somites, RNA in situ); 1 more
- rcl1: (Pharyngula:Prim-5, RNA in situ); (Segmentation:26+ somites, RNA in situ); 1 more
- rdh10a (retinol dehydrogenase 10a): (Segmentation:26+ somites, RNA in situ); (Pharyngula:Prim-5, RNA in situ); 1 more
- rfc3 (replication factor C (activator 1) 3): (Pharyngula:Prim-5, RNA in situ); (Segmentation:26+ somites, RNA in situ); 1 more
- rfc4: (Segmentation:20-25 somites, RNA in situ); (Segmentation:26+ somites, RNA in situ); 1 more
- rgrb (retinal G protein coupled receptor b): (Segmentation:26+ somites, RNA in situ); (Segmentation:20-25 somites, RNA in situ); 1 more
- rhoub: (Segmentation:26+ somites, RNA in situ); (Pharyngula:Prim-5, RNA in situ); 1 more
- rlbp1a: (Segmentation:14-19 somites, RNA in situ); (Pharyngula:Prim-5, RNA in situ); 2 more
- rlbp1b (retinaldehyde binding protein 1b): (Pharyngula:Prim-5, RNA in situ); (Segmentation:20-25 somites, RNA in situ); 1 more
- rnd1a: (Segmentation:26+ somites, RNA in situ); (Segmentation:20-25 somites, RNA in situ); 1 more
- romo1: (Segmentation:20-25 somites, RNA in situ); (Segmentation:26+ somites, RNA in situ); 1 more
- rorab: (Segmentation:26+ somites, RNA in situ); (Segmentation:5-9 somites, RNA in situ) PMID:17685489; 7 more
- rorb: (Pharyngula:Prim-5, RNA in situ); (Segmentation:14-19 somites, RNA in situ); 4 more
- rorca: (Segmentation:14-19 somites, RNA in situ); (Segmentation:26+ somites, RNA in situ); 2 more
- rpa3: (Segmentation:20-25 somites, RNA in situ); (Segmentation:26+ somites, RNA in situ); 1 more
- rrm1: (Segmentation:20-25 somites, RNA in situ); (Pharyngula:Prim-5, RNA in situ); 1 more
- rrp1 (ribosomal RNA processing 1): (Pharyngula:Prim-5, RNA in situ); (Segmentation:20-25 somites, RNA in situ); 1 more
- rrp36: (Segmentation:26+ somites, RNA in situ); (Segmentation:1-4 somites, RNA in situ); 4 more
- rtbdn: (Segmentation:20-25 somites, RNA in situ); (Pharyngula:Prim-5, RNA in situ); 1 more
- rx1: (Segmentation:14-19 somites, RNA in situ) PMID:10473141; (Segmentation:14-19 somites, RNA in situ) PMID:11180949; 8 more
- rx2: (Segmentation:14-19 somites, RNA in situ) PMID:30684501; (Segmentation:14-19 somites, RNA in situ) PMID:17692837; 8 more
- rxraa: (Segmentation:14-19 somites, RNA in situ)
- sb:cb100: (Segmentation:26+ somites, RNA in situ); (Pharyngula:Prim-5, RNA in situ); 1 more
- sb:cb11: (Segmentation:26+ somites, RNA in situ); (Pharyngula:Prim-5, RNA in situ); 4 more
- sb:cb226: (Pharyngula:Prim-5, RNA in situ); (Segmentation:20-25 somites, RNA in situ); 1 more
- sb:cb592: (Segmentation:20-25 somites, RNA in situ); (Pharyngula:Prim-5, RNA in situ); 1 more
- sb:cb793 (sb:cb793): (Segmentation:14-19 somites, RNA in situ)
- sb:cb846 (sb:cb846): (Segmentation:20-25 somites, RNA in situ); (Pharyngula:Prim-5, RNA in situ); 2 more
- sb:eu285: (Pharyngula:Prim-5, RNA in situ); (Segmentation:26+ somites, RNA in situ); 1 more
- sb:eu538 (sb:eu538): (Pharyngula:Prim-5, RNA in situ); (Segmentation:26+ somites, RNA in situ); 1 more
- scpep1: (Segmentation:10-13 somites, RNA in situ); (Segmentation:1-4 somites, RNA in situ); 1 more
- scube2: (Segmentation:5-9 somites, RNA in situ) PMID:15660164
- sec13 (SEC13 homolog, nuclear pore and COPII coat complex component): (Segmentation:26+ somites, RNA in situ); (Pharyngula:Prim-5, RNA in situ); 1 more
- selenoh: (Pharyngula:Prim-5, RNA in situ); (Segmentation:20-25 somites, RNA in situ); 1 more
- sema6a: (Segmentation:5-9 somites, RNA in situ) PMID:24917502; (Segmentation:10-13 somites, RNA in situ) PMID:24917502
- sema6ca: (Segmentation:14-19 somites, RNA in situ) PMID:33811086
- sephs3: (Segmentation:20-25 somites, RNA in situ); (Segmentation:26+ somites, RNA in situ); 1 more
- serinc5: (Segmentation:10-13 somites, RNA in situ); (Segmentation:5-9 somites, RNA in situ); 1 more
- setd6: (Segmentation:10-13 somites, RNA in situ); (Segmentation:1-4 somites, RNA in situ); 1 more
- sfrp1a: (Segmentation:14-19 somites, RNA in situ) PMID:16504595; (Segmentation:14-19 somites, RNA in situ) PMID:24457098; 3 more
- sfrp5: (Segmentation:10-13 somites, RNA in situ) PMID:24457098; (Segmentation:5-9 somites, RNA in situ) PMID:24457098; 6 more
- sh3bp4a: (Segmentation:14-19 somites, RNA in situ)
- shcbp1: (Segmentation:26+ somites, RNA in situ); (Pharyngula:Prim-5, RNA in situ); 1 more
- shisa2a: (Segmentation:1-4 somites, RNA in situ); (Segmentation:14-19 somites, RNA in situ); 2 more
- shmt1: (Segmentation:26+ somites, RNA in situ); (Segmentation:20-25 somites, RNA in situ); 1 more
- shtn1: (Segmentation:14-19 somites, RNA in situ) PMID:32406957
- si:ch1073-184j22.2: (Segmentation:14-19 somites, RNA in situ)
- si:ch211-153b23.5: (Segmentation:1-4 somites, RNA in situ); (Segmentation:5-9 somites, RNA in situ); 1 more
- si:ch211-170d8.2: (Segmentation:1-4 somites, RNA in situ); (Segmentation:10-13 somites, RNA in situ); 1 more
- si:ch211-285f17.1: (Segmentation:5-9 somites, RNA in situ)
- si:ch73-141c7.1 (si:ch73-141c7.1): (Segmentation:14-19 somites, RNA in situ)
- si:ch73-364h19.1: (Segmentation:5-9 somites, RNA in situ); (Segmentation:1-4 somites, RNA in situ); 1 more
- si:dkey-85k7.7 (si:dkey-85k7.7): (Pharyngula:Prim-5, RNA in situ); (Segmentation:26+ somites, RNA in situ); 1 more
- six3a: (Segmentation:14-19 somites, RNA in situ) PMID:16784739
- six3b: (Pharyngula:Prim-5, RNA in situ); (Segmentation:20-25 somites, RNA in situ); 13 more
- slc16a2: (Segmentation:5-9 somites, RNA in situ) PMID:24877564
- slc1a4 (solute carrier family 1 member 4): (Segmentation:20-25 somites, RNA in situ); (Segmentation:26+ somites, RNA in situ); 1 more
- slc25a3a: (Segmentation:20-25 somites, RNA in situ); (Pharyngula:Prim-5, RNA in situ); 1 more
- slc2a12: (Pharyngula:Prim-5, RNA in situ); (Segmentation:20-25 somites, RNA in situ); 1 more
- slc34a2b (solute carrier family 34 member 2b): (Pharyngula:Prim-5, RNA in situ); (Segmentation:20-25 somites, RNA in situ); 1 more
- slc38a9: (Segmentation:14-19 somites, RNA in situ) PMID:35457018
- slc45a2: (Pharyngula:Prim-5, RNA in situ); (Segmentation:14-19 somites, RNA in situ); 3 more
- slc4a2b: (Segmentation:20-25 somites, RNA in situ); (Segmentation:26+ somites, RNA in situ); 1 more
- slc52a3-2b: (Pharyngula:Prim-5, RNA in situ); (Segmentation:20-25 somites, RNA in situ); 1 more
- slc6a6b (solute carrier family 6 member 6b): (Segmentation:10-13 somites, RNA in situ) PMID:18407297; (Segmentation:20-25 somites, RNA in situ) PMID:18407297
- slc6a8: (Segmentation:14-19 somites, RNA in situ) PMID:17486546
- slc7a1a: (Segmentation:10-13 somites, RNA in situ) PMID:32980952
- slco1d1: (Segmentation:20-25 somites, RNA in situ); (Pharyngula:Prim-5, RNA in situ); 1 more
- slirp: (Pharyngula:Prim-5, RNA in situ); (Segmentation:26+ somites, RNA in situ); 1 more
- smad1: (Segmentation:14-19 somites, RNA in situ) PMID:10590480; (Segmentation:5-9 somites, RNA in situ); 3 more
- smad6b: (Segmentation:20-25 somites, RNA in situ); (Pharyngula:Prim-5, RNA in situ); 1 more
- smad9: (Segmentation:14-19 somites, RNA in situ); (Segmentation:20-25 somites, RNA in situ); 2 more
- smarcad1a: (Segmentation:20-25 somites, RNA in situ) PMID:34296799; (Segmentation:10-13 somites, RNA in situ) PMID:34296799
- smarcad1b: (Segmentation:10-13 somites, RNA in situ) PMID:34296799; (Segmentation:20-25 somites, RNA in situ) PMID:34296799
- smc2: (Segmentation:26+ somites, RNA in situ); (Pharyngula:Prim-5, RNA in situ); 1 more
- smoc1: (Segmentation:10-13 somites, RNA in situ) PMID:21194680; (Segmentation:14-19 somites, RNA in situ) PMID:21194680
- smoc2: (Segmentation:20-25 somites, RNA in situ); (Pharyngula:Prim-5, RNA in situ); 1 more
- snap25a: (Pharyngula:Prim-5, RNA in situ); (Segmentation:20-25 somites, RNA in situ); 1 more
- sox10: (Segmentation:14-19 somites, RNA in situ) PMID:24747731
- sox2: (Segmentation:10-13 somites, RNA in situ) PMID:16408288; (Segmentation:20-25 somites, RNA in situ) PMID:16408288
- sp7: (Segmentation:5-9 somites, RNA in situ); (Segmentation:1-4 somites, RNA in situ); 1 more
- spout1: (Segmentation:20-25 somites, RNA in situ); (Segmentation:26+ somites, RNA in situ); 1 more
- spry1 (sprouty homolog 1, antagonist of FGF signaling (Drosophila)): (Segmentation:14-19 somites, RNA in situ) PMID:18729221
- spry4: (Pharyngula:Prim-5, RNA in situ); (Segmentation:5-9 somites, RNA in situ) PMID:16236770; 2 more
- stk40: (Segmentation:10-13 somites, RNA in situ); (Segmentation:5-9 somites, RNA in situ); 1 more
- stm: (Segmentation:10-13 somites, RNA in situ); (Segmentation:1-4 somites, RNA in situ); 1 more
- stra6: (Segmentation:14-19 somites, RNA in situ); (Segmentation:26+ somites, RNA in situ); 2 more
- svila: (Segmentation:20-25 somites, RNA in situ); (Segmentation:26+ somites, RNA in situ); 1 more
- swap70b (switching B cell complex subunit SWAP70b): (Segmentation:14-19 somites, RNA in situ) PMID:24177263; (Segmentation:5-9 somites, RNA in situ) PMID:24177263
- syngr1a: (Segmentation:20-25 somites, RNA in situ); (Pharyngula:Prim-5, RNA in situ); 2 more
- tars1: (Pharyngula:Prim-5, RNA in situ); (Segmentation:20-25 somites, RNA in situ); 1 more
- tatdn1: (Pharyngula:Prim-5, RNA in situ); (Segmentation:20-25 somites, RNA in situ); 2 more
- tbx2a: (Pharyngula:Prim-5, RNA in situ); (Segmentation:20-25 somites, RNA in situ); 2 more
- tbx2b (T-box transcription factor 2b): (Segmentation:5-9 somites, RNA in situ) PMID:10331981; (Segmentation:5-9 somites, RNA in situ); 6 more
- tbx5a: (Segmentation:26+ somites, RNA in situ); (Segmentation:10-13 somites, RNA in situ) PMID:24457098; 14 more
- tcf7l1b: (Segmentation:5-9 somites, RNA in situ) PMID:19004855; (Segmentation:14-19 somites, RNA in situ) PMID:19004855
- tcf7l2: (Segmentation:14-19 somites, RNA in situ) PMID:19004855; (Segmentation:5-9 somites, RNA in situ) PMID:19004855
- tead3a: (Segmentation:1-4 somites, RNA in situ); (Segmentation:10-13 somites, RNA in situ) PMID:17916448; 6 more
- tenm3: (Segmentation:10-13 somites, RNA in situ) PMID:10495292; (Segmentation:20-25 somites, RNA in situ) PMID:10495292
- tenm4: (Segmentation:10-13 somites, RNA in situ) PMID:10495292
- tfb2m: (Segmentation:1-4 somites, RNA in situ); (Segmentation:5-9 somites, RNA in situ); 1 more
- tfdp1b: (Pharyngula:Prim-5, RNA in situ); (Segmentation:26+ somites, RNA in situ); 1 more
- tfec: (Segmentation:10-13 somites, RNA in situ) PMID:33811086; (Segmentation:14-19 somites, RNA in situ) PMID:28556369; 2 more
- thrb: (Pharyngula:Prim-5, RNA in situ); (Segmentation:20-25 somites, RNA in situ); 1 more
- thumpd3: (Segmentation:26+ somites, RNA in situ); (Segmentation:20-25 somites, RNA in situ); 1 more
- timm50: (Pharyngula:Prim-5, RNA in situ); (Segmentation:20-25 somites, RNA in situ); 1 more
- tjp1a: (Segmentation:5-9 somites, immunohistochemistry) PMID:19759292
- tjp2b: (Pharyngula:Prim-5, RNA in situ); (Segmentation:20-25 somites, RNA in situ); 1 more
- tk1: (Segmentation:26+ somites, RNA in situ); (Pharyngula:Prim-5, RNA in situ); 1 more
- tmem268: (Segmentation:26+ somites, RNA in situ); (Pharyngula:Prim-5, RNA in situ); 2 more
- tnfaip8l2b: (Segmentation:26+ somites, RNA in situ); (Segmentation:20-25 somites, RNA in situ); 1 more
- tomm20a: (Pharyngula:Prim-5, RNA in situ); (Segmentation:26+ somites, RNA in situ); 1 more
- tomm34: (Segmentation:26+ somites, RNA in situ); (Segmentation:20-25 somites, RNA in situ); 1 more
- tomm70: (Pharyngula:Prim-5, RNA in situ); (Segmentation:26+ somites, RNA in situ); 1 more
- traf4a: (Segmentation:10-13 somites, RNA in situ); (Segmentation:10-13 somites, RNA in situ) PMID:29961393; 4 more
- triap1: (Pharyngula:Prim-5, RNA in situ); (Segmentation:26+ somites, RNA in situ); 1 more
- trmt61a: (Segmentation:26+ somites, RNA in situ); (Pharyngula:Prim-5, RNA in situ); 2 more
- tspan36: (Segmentation:26+ somites, RNA in situ); (Segmentation:20-25 somites, RNA in situ); 1 more
- ttll4: (Segmentation:14-19 somites, RNA in situ)
- ttyh2l (tweety homolog 2, like): (Segmentation:26+ somites, RNA in situ); (Segmentation:20-25 somites, RNA in situ); 1 more
- tubb5: (Segmentation:20-25 somites, RNA in situ); (Segmentation:26+ somites, RNA in situ); 1 more
- tyms: (Segmentation:20-25 somites, RNA in situ); (Pharyngula:Prim-5, RNA in situ); 1 more
- tyrp1b: (Segmentation:26+ somites, RNA in situ); (Segmentation:20-25 somites, RNA in situ); 3 more
- tyw5: (Segmentation:26+ somites, RNA in situ); (Segmentation:20-25 somites, RNA in situ); 1 more
- umps: (Segmentation:26+ somites, RNA in situ); (Pharyngula:Prim-5, RNA in situ); 1 more
- unc5b: (Segmentation:20-25 somites, RNA in situ); (Pharyngula:Prim-5, RNA in situ); 1 more
- utp23: (Segmentation:20-25 somites, RNA in situ); (Segmentation:14-19 somites, RNA in situ); 2 more
- vasna: (Segmentation:5-9 somites, RNA in situ) PMID:16125671
- vax1: (Segmentation:26+ somites, RNA in situ); (Pharyngula:Prim-5, RNA in situ); 3 more
- vax2: (Segmentation:10-13 somites, RNA in situ) PMID:20809932; (Segmentation:10-13 somites, RNA in situ) PMID:24457098; 4 more
- vcana: (Segmentation:10-13 somites, RNA in situ); (Segmentation:1-4 somites, RNA in situ); 1 more
- vezf1a: (Segmentation:20-25 somites, RNA in situ); (Segmentation:26+ somites, RNA in situ); 1 more
- vmp1 (vacuole membrane protein 1): (Segmentation:20-25 somites, RNA in situ); (Pharyngula:Prim-5, RNA in situ); 1 more
- vsx1: (Segmentation:26+ somites, RNA in situ); (Segmentation:20-25 somites, RNA in situ); 1 more
- vsx2: (Segmentation:14-19 somites, RNA in situ) PMID:16457799
- wdr3: (Pharyngula:Prim-5, RNA in situ); (Segmentation:26+ somites, RNA in situ); 1 more
- wdr75: (Segmentation:26+ somites, RNA in situ); (Pharyngula:Prim-5, RNA in situ); 1 more
- wdr81: (Segmentation:14-19 somites, RNA in situ) PMID:27390838
- wnt2: (Pharyngula:Prim-5, RNA in situ); (Segmentation:14-19 somites, RNA in situ) PMID:19004855; 3 more
- wnt8b: (Segmentation:20-25 somites, RNA in situ) PMID:7600994; (Segmentation:14-19 somites, RNA in situ) PMID:19004855; 1 more
- yars1: (Segmentation:20-25 somites, RNA in situ); (Pharyngula:Prim-5, RNA in situ); 1 more
- ywhaba: (Segmentation:14-19 somites, RNA in situ) PMID:17127101
- ywhabb: (Segmentation:14-19 somites, RNA in situ) PMID:17127101
- ywhae1: (Segmentation:14-19 somites, RNA in situ) PMID:17127101
- ywhae2: (Segmentation:14-19 somites, RNA in situ) PMID:17127101
- ywhaqa: (Segmentation:14-19 somites, RNA in situ) PMID:17127101
- ywhaqb: (Segmentation:14-19 somites, RNA in situ) PMID:17127101
- zc3h12b: (Segmentation:20-25 somites, RNA in situ); (Segmentation:26+ somites, RNA in situ); 1 more
- zfp36l1a: (Segmentation:1-4 somites, RNA in situ); (Segmentation:5-9 somites, RNA in situ); 4 more
- zgc:110239: (Segmentation:20-25 somites, RNA in situ); (Pharyngula:Prim-5, RNA in situ); 1 more
- zgc:172136: (Pharyngula:Prim-5, RNA in situ); (Segmentation:20-25 somites, RNA in situ); 2 more
- zic2a: (Segmentation:5-9 somites, RNA in situ) PMID:18358464; (Segmentation:26+ somites, RNA in situ); 6 more
- zic2b: (Segmentation:14-19 somites, RNA in situ) PMID:23937294
- zic3: (Segmentation:26+ somites, RNA in situ); (Pharyngula:Prim-5, RNA in situ); 2 more
- zic5: (Pharyngula:Prim-5, RNA in situ); (Segmentation:26+ somites, RNA in situ); 1 more
- znf503: (Segmentation:26+ somites, RNA in situ); (Segmentation:20-25 somites, RNA in situ); 3 more

Structure: optic vesicle
Portion of tissue that is comprised of neuroepithelium which has pinched off from the anterior neural keel and will form the optic cup.
Identifier: ZFA:0000050
Synonyms: optic vesicles
Parent terms: is a anatomical entity; is a portion of tissue; part of immature eye
